Organism: Mus musculus
Source: miEAA, GO Annotations indirect mature

microRNAs (13):
- mmu-miR-1187
- mmu-miR-1198-5p
- mmu-miR-155-5p
- mmu-miR-15a-5p
- mmu-miR-223-3p
- mmu-miR-466a-5p
- mmu-miR-466d-5p
- mmu-miR-466e-5p
- mmu-miR-466i-5p
- mmu-miR-466k
- mmu-miR-466l-5p
- mmu-miR-466p-5p
- mmu-miR-511-3p

microRNA set: Wnt receptor catabolic process (GO:0038018)
